Organism: Schizosaccharomyces pombe
Source: PomBase single-locus phenotype annotations

Genes whose perturbation gives this phenotype (1):
- pab1 (serine/threonine protein phosphatase PP2A regulatory subunit B-55 Pab1): pab1delta (deletion, Western blot assay) PMID:28041796

Phenotype: FYPO:0010095
Identifier: FYPO:0010095
